Organism: Mus musculus
Source: DIANA-TarBase v9

Targets supported by Western Blot, qPCR (1):
- Hspa12b (heat shock protein family A (Hsp70) member 12B)

microRNA: mmu-miR-134-3p
